LAPTM5 (Homo sapiens): relations recorded in MSigDB transcription factor motif sets

LAPTM5 has its expression controlled by GABPA; GABPB2; JUN; TCF3.